transcription coregulator activity
Homo sapiens, miEAA, miRPathDB GO Molecular function mature

microRNAs (67):
- hsa-let-7f-2-3p
- hsa-miR-101-3p
- hsa-miR-1185-1-3p
- hsa-miR-1185-2-3p
- hsa-miR-1252-3p
- hsa-miR-125b-5p
- hsa-miR-1296-3p
- hsa-miR-138-5p
- hsa-miR-141-3p
- hsa-miR-144-3p
- hsa-miR-149-5p
- hsa-miR-15a-5p
- hsa-miR-17-5p
- hsa-miR-181b-5p
- hsa-miR-182-5p
- hsa-miR-185-5p
- hsa-miR-18a-5p
- hsa-miR-193b-3p
- hsa-miR-195-5p
- hsa-miR-198
- hsa-miR-199a-3p
- hsa-miR-199a-5p
- hsa-miR-200a-3p
- hsa-miR-200a-5p
- hsa-miR-200b-3p
- hsa-miR-200c-3p
- hsa-miR-203a-3p
- hsa-miR-205-5p
- hsa-miR-214-3p
- hsa-miR-215-5p
- hsa-miR-218-5p
- hsa-miR-22-3p
- hsa-miR-2277-5p
- hsa-miR-2681-5p
- hsa-miR-27a-3p
- hsa-miR-29c-5p
- hsa-miR-30c-5p
- hsa-miR-3158-5p
- hsa-miR-324-5p
- hsa-miR-331-3p
- hsa-miR-33a-5p
- hsa-miR-342-5p
- hsa-miR-34a-3p
- hsa-miR-34a-5p
- hsa-miR-361-5p
- hsa-miR-3692-3p
- hsa-miR-374a-5p
- hsa-miR-423-5p
- hsa-miR-4278
- hsa-miR-4434
- hsa-miR-4467
- hsa-miR-4516
- hsa-miR-4798-5p
- hsa-miR-548l
- hsa-miR-5692a
- hsa-miR-5703
- hsa-miR-571
- hsa-miR-590-5p
- hsa-miR-598-3p
- hsa-miR-6090
- hsa-miR-615-3p
- hsa-miR-6165
- hsa-miR-628-3p
- hsa-miR-643
- hsa-miR-9-5p
- hsa-miR-92a-3p
- hsa-miR-93-5p
